Relations of Homo sapiens ARHGAP12 in curated interaction databases, through Pathway Commons

ARHGAP12 interacts with ABI1 (BioGRID) [PMID 33961781]; ABI2 (BioGRID) [PMID 33961781]; ACTB (BioGRID) [PMID 34079125, 35271311]; ACTBL2 (BioGRID) [PMID 33961781]; ACTG1 (BioGRID) [PMID 35271311]; ASAP1 (IntAct/BioGRID) [PMID 32203420, 33961781]; ASAP2 (IntAct/BioGRID) [PMID 32203420, 33961781]; BICD1 (BioGRID) [PMID 28718761]; BICD2 (BioGRID) [PMID 28718761]; BPIFB1 (IntAct/BioGRID) [PMID 28514442]; BRK1 (BioGRID) [PMID 33961781]; CSNK1E (BioGRID) [PMID 33961781]; CYFIP1 (IntAct/BioGRID) [PMID 32203420, 33961781]; CYFIP2 (BioGRID) [PMID 33961781]; DMBT1 (IntAct/BioGRID) [PMID 28514442]; ESR2 (BioGRID) [PMID 29509190]; FNBP4 (BioGRID) [PMID 33961781]; GRB2 (IntAct/BioGRID) [PMID 21706016, 32203420]; IGHA1 (IntAct) [PMID 28514442]; JPH1 (BioGRID) [PMID 33961781]; KRAS (BioGRID) [PMID 34079125]; LYN (BioGRID) [PMID 34079125]; MAGEB10 (BioGRID) [PMID 33961781]; MAPK11 (IntAct/BioGRID) [PMID 23602568]; MAPT (IntAct) [PMID 35063084].
ARHGAP12 interacts with MUC5B (IntAct/BioGRID) [PMID 28514442]; NCKAP1 (BioGRID) [PMID 33961781]; NHSL3 (BioGRID) [PMID 33961781]; PALLD (BioGRID) [PMID 33961781]; PHACTR4 (BioGRID) [PMID 33961781]; PPIA (BioGRID) [PMID 28514442]; PPIL4 (BioGRID) [PMID 32203420]; PRNP (BioGRID) [PMID 36543142]; PRR12 (BioGRID) [PMID 33961781]; PTPN1 (BioGRID) [PMID 32877691, 33961781]; RAB25 (BioGRID) [PMID 37232246]; RAB5A (IntAct/BioGRID) [PMID 31980649]; RAC1 (BioGRID) [PMID 32203420]; RAPH1 (BioGRID) [PMID 33961781]; RHOB (BioGRID) [PMID 34079125]; RHOD (BioGRID) [PMID 31871319]; RHOF (BioGRID) [PMID 31871319]; RHOV (BioGRID) [PMID 31871319]; RIGI (BioGRID) [PMID 32513696]; RNF138 (BioGRID) [PMID 33961781]; SF1 (IntAct/BioGRID) [PMID 32203420]; SHANK2 (IntAct/BioGRID) [PMID 32296183]; SHANK3 (BioGRID) [PMID 33961781]; SNRPE (BioGRID) [PMID 32203420]; SRPK1 (IntAct/BioGRID) [PMID 23602568].
ARHGAP12 interacts with SRPK2 (IntAct/BioGRID) [PMID 23602568]; SSB (BioGRID) [PMID 32203420]; SUFU (BioGRID) [PMID 33961781]; TJP2 (IntAct/BioGRID) [PMID 32203420, 33961781, 34079125]; TRIM67 (BioGRID) [PMID 36215168]; TRIP10 (IntAct/BioGRID) [PMID 25416956, 32296183]; VIRMA (BioGRID) [PMID 29395067]; WASF1 (BioGRID) [PMID 33961781]; WASF2 (BioGRID) [PMID 33961781]; WASF3 (BioGRID) [PMID 33961781]; WASL (IntAct/BioGRID) [PMID 32296183, 33961781]; XPO1 (BioGRID) [PMID 26673895]; YLPM1 (BioGRID) [PMID 33961781]; ZRANB1 (BioGRID) [PMID 35944360].